# TRAF3-dependent IRF activation pathway

Organism: Rattus norvegicus
Source: Reactome, Enrichment Map gene sets
Note: members projected from human orthologs

Genes (2):
- Irf3 (interferon regulatory factor 3)
- Irf7 (interferon regulatory factor 7)

Identifier: 10185855
